# epinephrine binding

Organism: Mus musculus
Source: Gene Ontology annotations
Aspect: molecular function
Evidence codes: IBA biological aspect of ancestor; IEA electronic annotation; ISO sequence orthology

Binding to epinephrine, a hormone produced by the medulla of the adrenal glands that increases heart activity, improves the power and prolongs the action of muscles, and increases the rate and depth of breathing. It is synthesized by the methylation of norepinephrine.

Genes annotated directly (5):
- Adra2a (adrenergic receptor, alpha 2a): enables, IBA; IEA; ISO
- Adra2b (adrenergic receptor, alpha 2b): enables, IBA; ISO
- Adra2c (adrenergic receptor, alpha 2c): enables, IBA; IEA; ISO
- Adrb3 (adrenergic receptor, beta 3): enables, IBA; ISO
- Drd4 (dopamine receptor D4): enables, IEA; ISO

Identifier: GO:0051379
Synonyms: adrenaline binding
Parent terms: is a hormone binding; is a cation binding; is a catecholamine binding
